PMC6997584-mmc1.docx-2-Table S3 Differentially Regulated Genes In Four Fibrosis Stages F1 F2 F3 And F4 Genes Up Or Down Regulated In Only One Group Are Listed In The Table
Homo sapiens, Enrichr library Rummagene signatures

Study: PMC6997584
Set type: gene sets mined from supplementary tables of open-access papers
Resource: https://rummagene.com/

Labelled up (95):
- ANKRD17 (ankyrin repeat domain 17)
- C7 (complement C7)
- CCDC88C (coiled-coil and HOOK domain protein 88C)
- CD300LB (CD300 molecule like family member b)
- CD8B (CD8 subunit beta)
- CD8B2 (CD8B family member 2)
- CLGN (calmegin)
- CLPB (ClpB family mitochondrial disaggregase)
- CSDE1 (cold shock domain containing E1)
- CSF1R (colony stimulating factor 1 receptor)
- CTSD (cathepsin D)
- DEGS2 (delta 4-desaturase, sphingolipid 2)
- DGAT1 (diacylglycerol O-acyltransferase 1)
- EDA (ectodysplasin A)
- ENO3 (enolase 3)
- FGD4 (FYVE, RhoGEF and PH domain containing 4)
- FOLR2 (folate receptor beta)
- FOLR3 (folate receptor gamma)
- FOXD4 (forkhead box D4)
- FOXD4L1 (forkhead box D4 like 1)
- FOXD4L3 (forkhead box D4 like 3)
- FOXD4L4 (forkhead box D4 like 4)
- FOXD4L5 (forkhead box D4 like 5)
- FOXD4L6 (forkhead box D4 like 6)
- GAST (gastrin)
- GON4L (gon-4 like)
- GPX6 (glutathione peroxidase 6)
- GSTO2 (glutathione S-transferase omega 2)
- GZMM (granzyme M)
- HOXA7 (homeobox A7)
- HP (haptoglobin)
- HPR (haptoglobin-related protein)
- HPS1 (HPS1 biogenesis of lysosomal organelles complex 3 subunit 1)
- IL13RA2 (interleukin 13 receptor subunit alpha 2)
- IMP3 (IMP U3 small nucleolar ribonucleoprotein 3)
- JAML (junction adhesion molecule like)
- KAT7 (lysine acetyltransferase 7)
- KPNB1 (karyopherin subunit beta 1)
- KRTAP19-1 (keratin associated protein 19-1)
- KRTAP19-3 (keratin associated protein 19-3)
- KRTAP19-5 (keratin associated protein 19-5)
- KRTAP19-6 (keratin associated protein 19-6)
- LDHAL6A (lactate dehydrogenase A like 6A)
- LDHAL6B (lactate dehydrogenase A like 6B)
- LEPROT (leptin receptor overlapping transcript)
- LRRC52 (leucine rich repeat containing 52)
- LYG2 (lysozyme g2)
- LYSMD3 (LysM domain containing 3)
- MARVELD3 (MARVEL domain containing 3)
- MEF2A (myocyte enhancer factor 2A)
- MRPS25 (mitochondrial ribosomal protein S25)
- MSTO1 (misato mitochondrial distribution and morphology regulator 1)
- MUC2 (mucin 2, oligomeric mucus/gel-forming)
- MYO5A (myosin VA)
- NPAS3 (neuronal PAS domain protein 3)
- NUTM2A (NUT family member 2A)
- NUTM2B (NUT family member 2B)
- NUTM2D (NUT family member 2D)
- NUTM2E (NUT family member 2E)
- NUTM2F (NUT family member 2F)
- NUTM2G (NUT family member 2G)
- OR2D3 (olfactory receptor family 2 subfamily D member 3)
- PKNOX2 (PBX/knotted 1 homeobox 2)
- PLEKHA7 (pleckstrin homology domain containing A7)
- PPM1H (protein phosphatase, Mg2+/Mn2+ dependent 1H)
- PRKCB (protein kinase C beta)
- PRMT2 (protein arginine methyltransferase 2)
- RACK1 (receptor for activated C kinase 1)
- RAD51C (RAD51 paralog C)
- RASSF1 (Ras association domain family member 1)
- RCAN3 (regulator of calcineurin 3)
- RPGR (retinitis pigmentosa GTPase regulator)
- S100A13 (S100 calcium binding protein A13)
- S1PR5 (sphingosine-1-phosphate receptor 5)
- SAT2 (spermidine/spermine N1-acetyltransferase family member 2)
- SCN7A (sodium voltage-gated channel alpha subunit 7)
- SERPINB6 (serpin family B member 6)
- SLC4A5 (solute carrier family 4 member 5)
- SNRPB2 (small nuclear ribonucleoprotein polypeptide B2)
- SOCS2 (suppressor of cytokine signaling 2)
- SP2 (Sp2 transcription factor)
- SPATA6 (spermatogenesis associated 6)
- ST13 (ST13 Hsp70 interacting protein)
- ST13P4 (ST13, Hsp70 interacting protein pseudogene 4)
- ST13P5 (ST13, Hsp70 interacting protein pseudogene 5)
- TNPO3 (transportin 3)
- UNC5D (unc-5 netrin receptor D)
- UROD (uroporphyrinogen decarboxylase)
- USP33 (ubiquitin specific peptidase 33)
- VHL (von Hippel-Lindau tumor suppressor)
- VPS11 (VPS11 core subunit of CORVET and HOPS complexes)
- WRN (WRN RecQ like helicase)
- YY1AP1 (YY1 associated protein 1)
- ZBTB6 (zinc finger and BTB domain containing 6)
- ZNF692 (zinc finger protein 692)
